Organism: Homo sapiens
Source: miEAA, GO Annotations indirect mature

microRNAs (11):
- hsa-miR-126-5p
- hsa-miR-182-5p
- hsa-miR-26a-5p
- hsa-miR-31-5p
- hsa-miR-346
- hsa-miR-34a-5p
- hsa-miR-4795-3p
- hsa-miR-629-5p
- hsa-miR-6809-5p
- hsa-miR-6838-3p
- hsa-miR-7-5p

microRNA set: negative regulation of myoblast fusion (GO:1901740)
